Organism: Homo sapiens
Source: DSigDB
Evidence: ChEMBL activity

Targets (19):
- CYP1A2 (cytochrome P450 family 1 subfamily A member 2): AC50 5011.87 nM; AC50 6309.57 nM
- CYP2C19 (cytochrome P450 family 2 subfamily C member 19): Potency 5011.9 nM; AC50 5011.87 nM
- CYP3A4 (cytochrome P450 family 3 subfamily A member 4): Potency 1000.0 nM; AC50 1000.0 nM; Potency 794.3 nM; AC50 794.33 nM
- GABRA1 (gamma-aminobutyric acid type A receptor subunit alpha1)
- GABRA2 (gamma-aminobutyric acid type A receptor subunit alpha2)
- GABRA3 (gamma-aminobutyric acid type A receptor subunit alpha3)
- GABRA4 (gamma-aminobutyric acid type A receptor subunit alpha4)
- GABRA5 (gamma-aminobutyric acid type A receptor subunit alpha5)
- GABRA6 (gamma-aminobutyric acid type A receptor subunit alpha6)
- GABRB1 (gamma-aminobutyric acid type A receptor subunit beta1)
- GABRB2 (gamma-aminobutyric acid type A receptor subunit beta2)
- GABRB3 (gamma-aminobutyric acid type A receptor subunit beta3)
- GABRD (gamma-aminobutyric acid type A receptor subunit delta)
- GABRE (gamma-aminobutyric acid type A receptor subunit epsilon)
- GABRG1 (gamma-aminobutyric acid type A receptor subunit gamma1)
- GABRG2 (gamma-aminobutyric acid type A receptor subunit gamma2)
- GABRG3 (gamma-aminobutyric acid type A receptor subunit gamma3)
- GABRP (gamma-aminobutyric acid type A receptor subunit pi)
- GABRQ (gamma-aminobutyric acid type A receptor subunit theta)

Compound: Etomidate
